# visceral heterotaxy 8

Organism: Xenopus laevis
Source: Alliance of Genome Resources disease annotations
Evidence codes: IEA electronic annotation

A visceral heterotaxy that is characterized by visceral situs inversus associated with complex congenital heart malformations caused by defects in the normal left-right asymmetric positioning of internal organs and that has material basis in homozygous or compound heterozygous mutation in the PKD1L1 gene on chromosome 7p12.

Associated genes (1):
- pkd1l1.L (polycystin 1 like 1, transient receptor potential channel interacting L homeolog): implicated via orthology, IEA based on PKD1L1 (Hsa)

Identifier: DOID:0051022
Synonyms: HTX8; Visceral Heterotaxy 8, Autosomal
Parent terms: is a autosomal recessive disease; is a Visceroatrial Heterotaxy, Autosomal Recessive
